microRNA set: UAAACAU
Species: Mus musculus
Database: miEAA, miRBase Seed family mature

microRNAs (1):
- mmu-miR-30f
